alpha-glucoside transmembrane transporter activity (GO:0015151)
Homo sapiens, miEAA, GO Annotations indirect mature

microRNAs (11):
hsa-miR-6862-3p hsa-miR-484 hsa-miR-6886-5p hsa-miR-335-5p hsa-miR-6784-3p hsa-miR-3663-3p hsa-miR-6802-3p hsa-miR-3155b hsa-miR-4268 hsa-miR-4286 hsa-miR-3155a
